Set: dilated heart atrium
Species: Mus musculus (genes given as human orthologs)
Database: Harmonizome dataset MPO Gene-Phenotype Associations
Description: the luminal space of one or both of the upper chambers of the heart is increased in volume or area, usually with an increase of contained fluid (Mammalian Phenotype Ontology, MP_0003140)
Link: http://www.informatics.jax.org/searches/Phat.cgi?id=MP:0003140
Set type: phenotype
Association: gene-phenotype associations from phenotyping studies of knockout mice
Measurement: association by various assays depending on phenotype

Genes (40):
MYH6, KIDINS220, MYOZ2, TH, EPHA3, FBN1, ZFPM2, HEY2, TBX5, SEMA3A, FKBP1A, MRTFA, LMNA, LY6E, NRP1, FGF16, GYS1, CRKL, RXRA, CYP51A1, HDAC7, FGF9, PDGFRB, TBX20, SRSF10,
ABL1, ACKR3, OSR1, SPEG, GRK2, NKX2-5, MYBPC3, IRX4, NTF3, HTR2B, GATA4, VCAN, MYH10, JARID2, IGHMBP2
